Organism: Homo sapiens
Source: miEAA, miRBase Seed family mature

microRNAs (1):
hsa-miR-1261

microRNA set: UGGAUAA
